# Ectrodactyly

Organism: Homo sapiens
Source: Enrichr library GeDiPNet 2023
Set type: genes associated with a disease
Resource: http://gedipnet.bicnirrh.res.in/

Genes (13):
- DLX5 (distal-less homeobox 5)
- MBTPS2 (membrane bound transcription factor peptidase, site 2)
- EPS15L1 (epidermal growth factor receptor pathway substrate 15 like 1)
- BHLHA9 (basic helix-loop-helix family member a9)
- TP63 (tumor protein p63)
- WNT10B (Wnt family member 10B)
- WNT7A (Wnt family member 7A)
- BTRC (beta-transducin repeat containing E3 ubiquitin protein ligase)
- PLAA (phospholipase A2 activating protein)
- SEM1 (SEM1 26S proteasome subunit)
- DLX6 (distal-less homeobox 6)
- CDH3 (cadherin 3)
- FGFR1 (fibroblast growth factor receptor 1)
